Organism: Macaca mulatta
Source: Gene Ontology annotations
Aspect: biological process
Evidence codes: IEA electronic annotation

Genes annotated directly (3):
- ERBB4 (erb-b2 receptor tyrosine kinase 4): involved in, IEA
- GATA4 (GATA binding protein 4): involved in, IEA
- YAP1 (Yes1 associated transcriptional regulator): involved in, IEA

GO term: cardiac muscle tissue regeneration
The regrowth of cardiac muscle tissue to repair injured or damaged muscle fibers in the postnatal stage.
Identifier: GO:0061026
Parent terms: is a tissue regeneration
